# fat10

Organism: Homo sapiens
Source: Harmonizome dataset GeneRIF Biological Term Annotations
Set type: biological term
Association: gene-biological term associations from literature-supported statements describing functions of genes
Measurement: association by literature curation

Genes (17):
- SQSTM1 (sequestosome 1)
- UFM1 (ubiquitin fold modifier 1)
- NFKB1 (nuclear factor kappa B subunit 1)
- MAD2L1 (mitotic arrest deficient 2 like 1)
- UBD (ubiquitin like modifier D)
- UBA6 (ubiquitin like modifier activating enzyme 6)
- EEF1A1 (eukaryotic translation elongation factor 1 alpha 1)
- NEWENTRY
- NUB1 (negative regulator of ubiquitin like proteins 1)
- USE1 (unconventional SNARE in the ER 1)
- LRRFIP2 (LRR binding FLII interacting protein 2)
- TP53 (tumor protein p53)
- STAT3 (signal transducer and activator of transcription 3)
- TNF (tumor necrosis factor)
- HDAC6 (histone deacetylase 6)
- PSMD4 (proteasome 26S subunit ubiquitin receptor, non-ATPase 4)
- AIPL1 (AIP like 1 HSP90 co-chaperone)
